Organism: Homo sapiens
Source: Harmonizome dataset GO Molecular Function Annotations 2025
Set type: molecular function
Association: gene-molecular function associations from curated gene annotations
Measurement: association by literature curation

Genes (18):
LEF1 HMGB1 HMGB2 FOXD4 HMGA2 FOXI1 HHEX TFAM FOXL1 FOXC1 TOP1 HMGB3 SAP30L HMGB4 TOP2A HMGA1 FOXD1 TERF1

Gene set: DNA binding, bending
The activity of binding selectively and non-covalently to and distorting the original structure of DNA, typically a straight helix, into a bend, or increasing the bend if the original structure was intrinsically bent due to its sequence. (Gene Ontology, GO_0008301)
Link: http://amigo.geneontology.org/amigo/term/GO:0008301
